pantothenate transmembrane transporter activity (GO:0015233)
Mus musculus, miEAA, GO Annotations indirect mature

microRNAs (1):
mmu-miR-223-3p
